Organism: Homo sapiens
Source: GeneSigDB
Tissue: Leukemia
Study organism: Human
Platform: Clontech_Atlas_13K
Source paper: PMID 15705876, TableS51

Genes (39):
A2M, AXL, BGN, CAV1, CD9, CDKN1A, COL6A3, CTNNB1, CXCL12, DLK1, EFCAB13, EFNB3, EGR1, ERCC1, IFNGR2, IL10, IL13, IRF1, ITGA5, KRT1, KRT19, KRT2, MMP17, NOTCH4, NTRK1,
PDGFA, PDGFB, PGF, PTK7, PTPRF, PXN, RAC2, SEMA3A, SERPINE1, SRC, TIAM1, TIMP1, TOP1, ZYX

Signature: Leukemia_Passioura05_44genes
Table S5 - Genes up-regulated by N-rasG13R in K562 cells
